Organism: Canis lupus familiaris
Source: Gene Ontology annotations
Aspect: biological process
Evidence codes: IBA biological aspect of ancestor; IEA electronic annotation

Genes annotated directly (1):
- KLRD1 (killer cell lectin like receptor D1): involved in, IBA; IEA

Genes annotated directly: involved in, IBA (4):
A0A8I3PXC6, LOC100683252, A0A8I3PNS2, LOC119866326

Further genes annotated to more specific terms (17):
- A0A8I3P952
- ARL8B (ADP ribosylation factor like GTPase 8B)
- CD2 (CD2 molecule)
- CEBPG (CCAAT enhancer binding protein gamma)
- CORO1A (coronin 1A)
- GZMB (granzyme B)
- HCST (hematopoietic cell signal transducer)
- KIF5B (kinesin family member 5B)
- KLRK1 (killer cell lectin like receptor K1)
- LOC100683099 (UL16-binding protein 1)
- LYST (lysosomal trafficking regulator)
- NECTIN2 (nectin cell adhesion molecule 2)
- NFKBIZ (NFKB inhibitor zeta)
- PIK3CB (phosphatidylinositol-4,5-bisphosphate 3-kinase catalytic subunit beta)
- PLEKHM2 (pleckstrin homology and RUN domain containing M2)
- PVR (PVR cell adhesion molecule)
- VAV1 (vav guanine nucleotide exchange factor 1)

GO term: natural killer cell mediated immunity
The promotion of an immune response by natural killer cells through direct recognition of target cells or through the release of cytokines.
Identifier: GO:0002228
Synonyms: NK cell mediated immunity
Parent terms: is a lymphocyte mediated immunity; is a innate immune response
Child terms with annotated genes: natural killer cell mediated cytotoxicity (17)
